# HFE-transferrin receptor complex

Organism: Mus musculus
Source: Gene Ontology annotations
Aspect: cellular component
Evidence codes: IBA biological aspect of ancestor; IDA direct assay; IEA electronic annotation; ISO sequence orthology

A protein complex containing at least HFE and a transferrin receptor (either TFR1/TFRC or TFR2), proposed to play a role in the sensing of transferrin-bound Fe (Fe2-Tf) on the plasma membrane to regulate hepcidin transcription.

Genes annotated directly (6):
- B2m (beta-2 microglobulin): part of, IEA; ISO
- Hfe (homeostatic iron regulator): part of, IDA PMID:16893896; IEA; ISO
- Hjv (hemojuvelin BMP co-receptor): part of, IBA; IEA; ISO
- Tfr2 (transferrin receptor 2): part of, IDA PMID:16893896; IEA; ISO
- Tfrc (transferrin receptor): part of, IDA PMID:16893896; IEA; ISO
- Trf (transferrin): part of, IEA; ISO

Identifier: GO:1990712
Parent terms: is a plasma membrane signaling receptor complex
